GO term: outer ear morphogenesis
Species: Gallus gallus
Database: Gene Ontology annotations
Description: The process in which the anatomical structures of the outer ear are generated and organized. The outer ear is the part of the ear external to the tympanum (eardrum). It consists of a tube (the external auditory meatus) that directs sound waves on to the tympanum, and may also include the external pinna, which extends beyond the skull.
Identifier: GO:0042473
Parent terms: is a embryonic morphogenesis; part of ear morphogenesis
Aspect: biological process
Evidence codes: IEA electronic annotation

Genes annotated directly (2):
- HOXA1 (homeobox A1): involved in, IEA
- ZIC3 (Zic family member 3): involved in, IEA
